# hsa-miR-548ab

Organism: Homo sapiens
Source: Harmonizome dataset TargetScan Predicted Nonconserved microRNA Targets
Set type: microRNA
Association: target gene-microRNA associations predicted using nonconserved miRNA seed sequences
Measurement: association by computational motif search

Genes (717):
AGTR1 C3orf80 HNRNPA3 ZNG1E ZNG1F CDK6 ALG11 GSTCD PARP4 EDIL3 GULP1 CDCA3 PIWIL3 EFHC2 NR2C1 TRAM1L1 CD163 ADAM30 STIM2 RNF149 ZNG1B SPDYE3 CDCA4 MFN1 CFAP44
ZNF506 SLU7 REG3G ZNG1C NUP54 NUP50 NOS2 CHST7 CCDC47 ZNG1A CD5L AP4E1 SYT11 CYBRD1 C5orf24 CMPK2 STEAP4 CPSF2 COQ6 ADAMTSL5 NDUFA7 PARD3 ADH5 SMAD5 METTL6
XAGE2 UEVLD ZNF680 ACADL SNX16 NRK MED29 PHYHIPL ADIPOQ OPN1SW TRUB1 LRRC7 RO60 BTLA FAM221A RALA ZNF792 TMEM65 B3GALT5 ZNF649 MGARP PRLR JAK2 MPHOSPH8 ZNF326
LSM14A RBBP8 AFDN RFC3 IKBIP FYB2 KL INSIG2 ASB3 SF3A1 C1QTNF9 ZMYND11 MAVS DEFA6 ATM RAD54B SPDYE6 SPDYE1 AK3 CCNY BBS10 CABCOCO1 SMC6 HERPUD1 CENPQ
KIF20B ECPAS KNSTRN ZNF124 SANBR UTP3 STEEP1 AQP3 CLDN16 CREB1 PHOSPHO2-KLHL23 INSIG1 ADAMDEC1 MSANTD4 ERLIN2 LVRN PRKG1 C5orf22 F5 KDM7A SRP9 RAPGEF4 SORCS1 MARCHF6 KLHL23
MYOZ2 THAP1 TMEM242 PDAP1 FBXO33 ING1 ZNF184 MEIOC RBM24 BRIX1 CCDC179 SHISAL2B RIOX2 ZNF239 LIG3 AKIRIN1 MIPOL1 BOD1L1 PRKACB CCSER1 GABPB1 LIPA RAB39A CPD AKAP11
DNAJB4 LACTB FGF12 TFDP3 SPACA1 DHRS7 PRKRA UGT2B7 XPNPEP1 SOX7 NVL PRPF39 MZT1 ZNF468 ZDHHC2 DIPK1A TOMM20L FGG GTF3C3 CLDN8 VSIG1 EVI2A PCNP PYROXD1 PABPC5
PAQR9 PIWIL1 RAB27B DCK DPYS KREMEN1 KRT222 ADAMTSL3 PCMT1 KIAA1586 MBIP IGF2BP3 TNFSF10 PHF8 MDFIC DRAM2 HPGD UBQLN2 SUPT3H CACNB4 MMUT MIS18BP1 NHLRC3 MTA1 POLR1D
ACAT2 GUCY1A1 ABCA8 SESTD1 FMO5 OTUD5 CYP3A7 PCDH9 SAV1 CA8 PCDHB9 CSTB DNAH8 KRT24 SLC30A7 TIAM2 LURAP1L SLC22A10 ORC5 DDX46 PRKAG2 ZRANB2 CDC14A FAM114A2 GFPT1
GRIK2 XCL2 NKAIN3 HLA-G TAT ZNF273 DONSON TDP2 PDCD5 ATRX WNK3 DNAJC10 SCML1 CHSY3 FCRL2 CAMLG RNF128 CHST9 CKAP4 TMEM64 TNFRSF21 SCAMP1 NCOR1 GPSM2 DCAF13
IFNL1 SCCPDH SOX30 ZNF501 ACSL4 CXCL11 SASS6 HOXD13 C3orf38 MAIP1 USP48 ZNF322P1 ZFP91 SPINK5 XCL1 SCN7A C21orf91 MS4A12 CNTN5 TNIP2 ZNF28 SYNM ANKRD26 SH3D19 NUGGC
LYPD3 G3BP1 MARCKS HLTF BTBD18 PAK1IP1 SEC22C TM6SF1 PAFAH1B2 CFDP1 MTHFD1 TTPA CCDC137 CLDN12 PTGR2 DCTN6 DUT RGPD6 C4orf33 ZRANB3 CYP20A1 IQCJ CFAP210 PPEF2 TRAM1
PYHIN1 AP1AR ZNF80 UNC45B RGPD5 CWC22 BTBD7 PCDHB10 KRT28 HNRNPM PGAM1 CCL26 CLDND1 B3GALNT1 FAM161A AKAP8 C9orf72 RPS23 PARD6G ABI3BP FOXJ3 RNF138 RIMOC1 ABCB11 PPIL6
PEX3 RFPL2 SPATA6L ZBTB8A PARP12 ZNF572 RGPD8 ETNK1 FAM50B STK24 SCARF1 CYP7B1 THAP6 CSGALNACT2 COMMD2 MARCHF7 RNF146 PGAM4 PECR FBXL3 PLEKHH2 PRDX6 OMA1 CDO1 CDV3
ANKRD20A4P CHN1 ANKRD20A1 ANKRD20A2P HSPB8 DPH6 STOML3 EXPH5 N4BP2 ADSS2 CD9 HSF2BP BPTF NRG4 TPMT GOLGA5 LNX1 TMX1 ATP11A COL11A1 ISM1 SGTB TPRG1 PDE8B MAP3K20
HEMGN HNF4G DISC1 PDLIM5 AHCTF1 MAPKAPK5 ZNF492 TWSG1 CAMK4 FDXACB1 ZNF624 ENPP4 HIBADH PLAG1 GOLGA7 CHIC2 SERPINB2 KCNC2 ZNF736 CD109 NMNAT1 INPP5A TVP23C KIF15 ZBTB11
SACS POLI FMNL2 RAD51AP1 CEP83 ZC3H11A YLPM1 TNFAIP8 PARPBP GPR160 KRT15 ME2 PTPRG GRM5 TRIM15 TUSC1 GREB1 ODAPH RFPL3 PROK2 PCDH10 MTCP1 EPS8 MED28 HECTD2
EMP1 FAM135A ACBD3 PRPF4 OXNAD1 PLEKHA1 TSNAX ZNF23 DNAH12 SEMA3E DHRS1 BZW1 ALDH3A2 ERCC6L2 GSDMA ZKSCAN7 MSH2 ZBTB20 SLC35E2A STBD1 NUFIP1 UTRN ERBB2 MYLK4 VPS41
SPOCK1 DIRC1 FZD6 TMEM69 FSIP1 LCOR TPM1 PPIC ABCA12 FERMT3 MEX3D MIER1 LRRIQ4 ZMYM1 APOBEC3G DPY19L4 ADAMTS2 CIP2A YPEL2 HPSE TRPC5 ITGAM ZCRB1 STX17 ME1
PTPRR IRF8 MTX2 ERG FDFT1 GTF2H3 FAM174A SNCA ARHGEF38 SPDYE5 ASF1A FMR1NB CLVS1 ADAM18 RAB3GAP2 PIGA DIAPH3 RHPN2 JHY LRRC34 C10orf90 FNDC7 ERCC6L NENF RFX7
BMERB1 ECHDC1 SHISA3 MAB21L3 FAM20A LANCL1 HIPK1 AIDA MTFR1 HDAC9 C18orf63 APLF KLRD1 MROH9 PSMC2 LRRC58 RBMX STAP1 MCOLN2 NRCAM TMPRSS11F CSTF2T ZNF280B NUMB UBE2W
HLA-A CLEC2D SERINC5 ARRDC4 CANT1 RPS6KA5 ZBED11 TMEM258 GORASP2 MRPL35 ZNF627 SLC7A1 NPNT CRIPT SKIL SLFN5 WBP4 SKIDA1 AHSA2P SMARCE1 DPP8 CCNB1 SEC22B UFM1 TRIM36
FSTL5 MSTN DSC1 RIDA ZC3HAV1L DPY19L2 JUND EFEMP1 FGFR1OP2 FAM111A ANGPTL7 GTF2H5 CCDC93 PRKAA2 RUFY2 PHF20L1 LRRC75A STAT1 RNF111 MTMR8 ZNRF2 BTNL3 QRSL1 EXOSC7 MRPL1
EFCAB5 CBFB SNX15 EPCIP IRX5 GPR171 OCLN PREPL ALG10 VDAC2 ZNHIT3 EFCAB13 RAB40B C6orf118 SDC2 TTBK2 NET1 TP53INP1 SNX14 PBK SIGLEC10 XG DUSP19 NIP7 PRIMPOL
PSMG2 SMIM3 UGT8 CDY1B TNS3 CLCC1 MACIR BRWD1 RUBCN OTUD6B PLAGL2 ZNF90 SEC24B TCEAL4 RAMAC GSPT2 CDY1 RTN1 TP53TG3B PTPN22 PHC3 MFSD6L FRMD6 FOXN2 FERRY3
TCP11L1 PPP3R2 ELF1 WDR82 ADAMTS9 CIMAP1A SVIP CUL4A SELENOT PHRF1 OGN SMPX METTL15 LRRC42 GJB7 DCAF8L1 TSPYL6 KDM3B RALGPS1 SBF2 SERPINE2 NUDT10 ATPSCKMT CUL5 ITK
RFTN2 AMFR TP53TG3 RAD1 APOL4 MDM4 ELK3 CYP4Z1 STEAP2 SDHB HEY1 PRDM5 CARD18 VWA8 DDHD2 CASP7 STRIP2 SPECC1 DIP2B TRIM37 CAPN2 SNX9 IQCE SIKE1 GPR65
FLRT3 SELENOP ZDHHC13 ZNF765 EPHA3 RNASEH2B CCDC82 PPAT FSD1L EXTL2 STK35 ZNF345 WDR37 DAW1 SMURF2 CYSLTR2 TMEM200A CCDC144NL ATP2C1 SYF2 GRM7 TRIM9 KLRC3 PCMTD2 CACNG3
SDCBP PAPSS2 LINC02909 EPB41L5 RCN2 HDIP1 CSNK1G1 SAMD9 THOC2 CCN3 ERICH3 IFT70A PGRMC2 SLAIN1 EIF2AK2 SLC9B1 BEX4

Link: http://www.targetscan.org/cgi-bin/targetscan/vert_70/targetscan.cgi?mirg=hsa-miR-548ab
